Transient Acantholytic Dermatosis
Homo sapiens, Enrichr library Rare Diseases AutoRIF ARCHS4 Predictions

Set type: genes associated with a disease
Resource: https://amp.pharm.mssm.edu/geneshot/

Genes (200):
ACTN4, ADGRF4, ADH1A, ADH1C, AFM, AGPAT3, AGXT, ALDH4A1, ALS2CL, ANAPC2, ANXA11, ANXA8L1, APH1A, APOA5, AQP3, ARFGEF2, ARG1, ARHGEF18, ARHGEF5, ATG2A, ATRN, BCL9L, BLTP2, C1orf116, C3P1,
C4A, C4B, C4BPA, C6, C8A, C8B, C9, CAPN1, CAST, CDC42BPG, CDH3, CEP170B, CERS3, CFB, CFHR5, CLCA2, CLDN1, CLTB, CLUH, CNOT12, COL17A1, CPB2, CRYBG1, CTNND1, CWH43,
CYP2C8, CYP2C9, CYP2D6, CYP2E1, CYP4A11, CYTH1, DIAPH1, DNAJC5, DNM2, DPYS, DSC3, DSG3, DSP, EPHX1, EPS8L2, ESRRA, F2, F9, FAM120A, FAT2, FBRS, FERMT1, FGFBP1, FLII, FLNB,
FOSL2, FTCD, FURIN, FXYD3, GAK, GJB2, GJB3, GJB4, GJB5, GLYCTK, GPR87, GYS2, H6PD, HGD, HP, HPR, HPX, HR, HSD17B6, IFFO2, IL4R, INF2, IRF6, ISY1-RAB43, ITGB6,
ITIH1, ITIH4, ITPKC, ITPR3, JUP, KDM2A, KDM5C, KHNYN, KIAA1671, KLF13, KLF5, KLK5, KNG1, KRT14, KRT17, KRT6A, KRT6B, LAD1, LAMA3, LAMB3, LAMC2, LRP10, LSR, MAPKAPK2, MARK2,
MAT1A, MGAT4B, MINK1, MLLT6, MOGS, MTND4P20, MYH9, NECTIN1, NFE2L1, NOP9, OGDH, ORM1, ORM2, PAH, PCNX3, PERP, PHRF1, PKP1, PKP3, PLCH2, PLG, PLXNB2, PNLIPRP3, POR, PPARD,
PPP6R1, PPP6R2, PTHLH, REXO1, RP5-966M1.6, RPS6KA4, RRBP1, RXRA, SACK1G, SACK1H, SBF1, SBNO2, SDC1, SEC14L2, SEC16A, SEC16B, SEMA4B, SEPTIN9, SERINC2, SERPINB5, SFN, SLC22A1, SRRM2, ST14, STAT3,
STAT6, STIM1, STK24, SUN2, SUPT6H, TACSTD2, TBC1D2B, TCF20, TGOLN2, TINAGL1, TJP2, TMBIM1, TMEM127, TMEM259, TMEM63A, TMEM63B, TNS4, TP63, TRAPPC10, TRIM29, UPF1, UROC1, WDR81, ZDHHC5, ZSWIM8
